troponin
Homo sapiens, Harmonizome dataset GeneRIF Biological Term Annotations

Set type: biological term
Association: gene-biological term associations from literature-supported statements describing functions of genes
Measurement: association by literature curation

Genes (41):
ADRB1, ADRB2, AVP, CALCA, CALML5, CIB1, CKB, CKM, CRP, CYBB, F12, FABP3, FGF23, FXN, GTF2IRD1, IL10, IL33, MBNL1, MBNL2, MBNL3, MPO, MYH7, NPPB, OLR1, PAPPA,
PKD2, PRKACA, RCAN3, S100A6, STK4, TGM2, TNNC1, TNNI1, TNNI2, TNNI3, TNNI3K, TNNT1, TNNT2, TNNT3, TPM1, TRIM63
